Organism: Homo sapiens
Source: Harmonizome dataset GO Biological Process Annotations 2023
Set type: biological process
Association: gene-biological process associations from curated gene annotations
Measurement: association by literature curation

Genes (42):
MAB21L1 SALL2 MEIS3P2 SLC39A5 C1QA SIX6 PBX3 PBX4 ATF6 RS1 BMPR1B MAB21L2 C3 ABCB5 SIX3 FREM2 CPAMD8 ITGAM FOXC1 ZDHHC16 TGFB2 GDF3 HIPK2 PBX2P1 PAX6
HIPK1 SIPA1L3 SMOC1 SCO2 SOX2 FOXE3 MEIS3P1 BLOC1S3 ADAMTS18 CHRDL1 SMG9 PBX1 POLR2D RAB18 MEIS2 SH3PXD2B MEIS1

Set: visual system development
Link: http://amigo.geneontology.org/amigo/term/GO_0150063
